hsa-miR-590-5p
Homo sapiens, Enrichr library Enrichr Users Contributed Lists 2020

Set type: gene lists contributed by users
Resource: https://maayanlab.cloud/Enrichr

Genes (26):
RGS7BP POM121 DAG1 DAZL DAZ1 POM121B TRIM33 TRMT5 KLF9 BCL2 BRWD1 ETNK1 SERP1 PPP3CA ZNF207 DAZ3 BCL11B MXD1 DAZ2 DAZ4 EFNA2 HECTD1 POM121C HDAC9 SKI
PURA
